Organism: Rattus norvegicus
Source: Rat Genome Database disease ontology annotations
Evidence codes: ISO sequence orthology

Genes annotated directly (1):
- Lyrm4 (LYR motif containing 4): ISO from OMIM

Disease: combined oxidative phosphorylation deficiency 19
A combined oxidative phosphorylation deficiency that has material basis in homozygous or compound heterozygous mutation in the LYRM4 gene on chromosome 6p25.1.
Identifier: DOID:0111476
Synonyms: COXPD19; LYRM4-related condition; severe neonatal lactic acidosis due to NFS1-ISD11 complex deficiency
Parent terms: is a autosomal recessive disease; is a combined oxidative phosphorylation deficiency
